# tRNA-5-taurinomethyluridine 2-sulfurtransferase activity

Organism: Sus scrofa
Source: Gene Ontology annotations
Aspect: molecular function
Evidence codes: IBA biological aspect of ancestor; IEA electronic annotation

Catalysis of 5-taurinomethyluridine in tRNA + a [protein]-S-sulfanylcysteine + ATP + a reduced electron acceptor = a 5-taurinomethyl-2-thiouridine in tRNA + a [protein]-L-cysteine + AMP + an oxidized electron acceptor + diphosphate + H+.

Genes annotated directly (1):
- TRMU (tRNA mitochondrial 2-thiouridylase): enables, IEA; IBA

Identifier: GO:0061708
Parent terms: is a sulfurtransferase activity; is a catalytic activity, acting on a tRNA
